Phenotype: neuron migration
Species: Danio rerio
Database: ZFIN single-gene phenotypes, by affected structure or process
Description: The characteristic movement of an immature neuron from germinal zones to specific positions where they will reside as they mature.
Identifier: GO:0001764
Synonyms: neuron chemotaxis; neuronal migration
Parent terms: is a cell migration; part of generation of neurons
Child terms with annotated genes: gonadotrophin-releasing hormone neuronal migration to the hypothalamus (3); motor neuron migration (5)
Aspect: biological process

Genes whose perturbation gives this phenotype (24):
- capn1a (calpain 1, (mu/I) large subunit a): (disrupted) rw0Tg + MO1-capn1a ZDB-PUB-160507-4
- celsr2 (cadherin, EGF LAG seven-pass G-type receptor 2): (disrupted) celsr2<rw71/rw71> ZDB-PUB-050419-6; (disrupted) celsr2<rw71/rw71> ZDB-PUB-061108-7
- cntn2 (contactin 2): (disrupted) rw0Tg + MO1-cntn2 ZDB-PUB-081121-15; (disrupted) WT + MO1-cntn2 ZDB-PUB-081121-15
- cxcl12a (C-X-C motif chemokine ligand 12a): (disrupted) zf103Tg + MO2-cxcl12a ZDB-PUB-090716-20; (disrupted) zf103Tg + MO8-cxcl12a ZDB-PUB-090716-20
- cxcr4b (C-X-C motif chemokine receptor 4b): (disrupted) zf103Tg + MO2-cxcr4b ZDB-PUB-090716-20; (disrupted) cxcr4b<t26035/t26035>; zf103Tg ZDB-PUB-090716-20
- epb41l5 (erythrocyte membrane protein band 4.1 like 5): (disrupted) epb41l5<rw306/rw306>; rw0Tg ZDB-PUB-110131-12
- fntb (farnesyltransferase, CAAX box, subunit beta): (process quality) rw0Tg + MO1-fntb ZDB-PUB-110518-43
- fzd3a (frizzled class receptor 3a): (disrupted) fzd3a<rw689/rw689> ZDB-PUB-061108-7; (disrupted) rw0Tg + MO1-fzd3a ZDB-PUB-061108-7
- gmds (GDP-mannose 4,6-dehydratase): (disrupted) gmds<rw685/rw685>; rw0Tg ZDB-PUB-090417-11
- hdac1 (histone deacetylase 1): (disrupted) hdac1<b382/b382> ZDB-PUB-070827-25; (disrupted) WT + MO1-hdac1 ZDB-PUB-070827-25
- hmgcrb (3-hydroxy-3-methylglutaryl-CoA reductase b): (process quality) hmgcrb<s617/s617>; rw0Tg ZDB-PUB-110518-43; (process quality) rw0Tg + MO1-hmgcrb ZDB-PUB-110518-43
- hoxb1a (homeobox B1a): (disrupted) rw0Tg + MO1-hoxb1a ZDB-PUB-071118-1
- lama1 (laminin subunit alpha 1): (disrupted) rw0Tg + MO1-lama1 ZDB-PUB-081121-15; (disrupted) lama1<uw1/uw1> ZDB-PUB-081121-15; (disrupted) lama1<b765/b765>; rw0Tg ZDB-PUB-081121-15
- met (MET proto-oncogene, receptor tyrosine kinase): (disrupted) rw0Tg + MO1-met + MO6-met ZDB-PUB-090914-33
- neurog1 (neurogenin 1): (arrested) neurog1<hi1059Tg/hi1059Tg>; w61Tg ZDB-PUB-081121-26
- olig2 (oligodendrocyte lineage transcription factor 2): (disrupted) rw0Tg + MO4-olig2 ZDB-PUB-120127-4
- pggt1b (protein geranylgeranyltransferase type I, beta subunit): (process quality) rw0Tg + MO2-pggt1b ZDB-PUB-110518-43
- prickle1a (prickle homolog 1a): (disrupted) rw0Tg + MO1-prickle1a ZDB-PUB-030728-18
- prickle1b (prickle homolog 1b): (process quality) ch100Tg + MO1-prickle1b + MO2-prickle1b ZDB-PUB-110518-43; (process quality) rw0Tg + MO1-prickle1b + MO2-prickle1b ZDB-PUB-110518-43; (process quality) WT + MO1-prickle1b + MO2-prickle1b ZDB-PUB-110518-43; 1 more
- rest (RE1-silencing transcription factor): (process quality) rw0Tg + MO1-rest ZDB-PUB-110518-43
- scn8aa (sodium channel, voltage gated, type VIII, alpha subunit a): (process quality) sb4Tg + MO1-scn8aa ZDB-PUB-100806-23; (process quality) rw0130aTg + MO1-scn8aa ZDB-PUB-100806-23
- scrib (scribble planar cell polarity protein): (disrupted) scrib<rw16/rw16> ZDB-PUB-050419-6
- tsc2 (TSC complex subunit 2): (disrupted) tsc2<vu242/vu242> (AB) ZDB-PUB-101027-19
- vangl2 (VANGL planar cell polarity protein 2): (disrupted) vangl2<rw75> ZDB-PUB-050419-6; (disrupted) rw0Tg + MO1-vangl2 ZDB-PUB-081121-15; (disrupted) vangl2<tc240/+>; rw0Tg ZDB-PUB-081121-15

Further genes annotated to more specific terms (7):
cars2, dusp2, dusp6, igsf10, lgr4, nhsl1b, sfpq
